Organism: Homo sapiens
Source: TFLink, small- and large-scale evidence

Targets (1892):
MTFR2, LENG1, PWWP3B, KAT6B, PLPP4, FAM241A, NAGK, ESRRA, METTL25, RAD50, HNRNPA1, TXNL1, MAEA, ZBTB38, PDE4B, PKP4, IFI44, NLK, BCAS3, MED28, ZNF724, LACTB, CXCR4, LRRIQ1, PRPF40B,
CLN5, TGOLN2, GCGR, TMEM43, STIP1, PAN2, CALM2, NEK7, ERAP2, CCDC112, HMGXB3, IL7R, TMEM60, ZBTB8A, ATP9B, PARP2, TMEM70, ZNF521, TMED9, TOLLIP, ZNF775, COPB1, TRIM49D1, CADPS, GOT1,
MTHFD2, DNAJB11, DCTN1, H1-4, EDAR, TRMT61B, FBXO24, MPP4, SEPSECS, SMARCC1, PHACTR3, UIMC1, THAP5, SCG5, PAAT, UFC1, ANKRD42, SLC25A42, VPS28, SP3, SRSF10, HERPUD1, NUP62, STX12, GLE1,
MOK, ACD, HADHB, RAB3D, ST7, TRIP10, GATAD2A, ALG8, CALR, HGS, ALKBH5, EVC, IER5, TSLIG3C, NET1, CDKL3, IFNAR1, EML5, ALG11, ZNF514, ARMC6, RYR3, BRMS1L, ANKHD1, PILRB,
TNR, MIS18BP1, TOP1, PPP1R9B, ANKRD11, ANKRD16, TMEM94, DEPDC5, H2AC7, SPSB3, CKAP5, CNOT2, FAM120A, DAGLB, HNRNPA2B1, WDCP, ATP6V0A1, TUBB4B, METTL22, PTBP1, EIF4A2, TJP2, COG5, CAD, NFRKB,
SHOX2, DHX9, TRAF3IP3, HIRA, PARP6, SRSF5, DAZAP1, SLC35G1, ENTPD6, STARD7, KAT6A, MOCS2, RSRP1, FAM120B, MBOAT2, EIF2AK3, CARS2, DNA2, HSPB8, CCDC91, SPAG7, KPNA6, ZC3H12A, LEPROT, PPP2R3B,
PGD, ABHD2, C6orf136, TRAC, TRAM1, ZNF541, RAD21, RPL17-C18orf32, CLIC1, FSAF1, TAF4, RFWD3, PGBD3, SEC61B, UPRT, YPEL2, VMP1, GRB2, RPL17, MTMR12, AGXT, H2AC11, LYSMD4, ANG, DTNA,
SRRM1, TOB2, HSPB6, DHRS7, CASP2, CLU, MKRN2, ACTN1, MAPKAPK5, POGZ, FLYWCH2, OSER1, MYRF, E2F1, PCYOX1L, PMEL, STK11, RPP38, STARD10, GPBP1L1, C1R, H2BC12, UBE2V1, HERC4, CHMP3,
SRGAP2, PCMTD2, PAIP2, ZFHX4, ABRACL, FOLR3, C2CD3, H2BC4, ANKRD33B, PITRM1, ARHGAP39, DMRT1, ZNF383, SELENOI, IER3, CCDC59, IGSF6, RNF5, CAPN3, TMX3, TMEM205, CCHCR1, RPS6KB1, LGALS4, USP3,
ZSWIM1, TRIB1, ATP5IF1, RPL14, PCNT, PRPF31, UQCC5, ORC5, PPA1, DNAJC5, JSRP1, ARL6IP6, CCDC163, GDAP2, CDK5RAP2, RNF149, ANKS1B, CTNNB1, UBP1, DCAF4, DYNLL1, DST, SLC35B3, ELL2, KRT18,
RBMS1, DCTN5, SUN2, MKNK2, ZNF821, MPP2, CLDND2, TEPSIN, TMEM128, ATXN2L, DLL1, LRP2, ATF5, RAD23A, KLF6, BANP, ATP7B, MFSD2A, GARNL3, KAT7, MVD, CLSTN1, PPP2CA, H2AC12, SH3KBP1,
CDC23, H2BC21, ZMYM1, HAPSTR1, EVI5, DCAF7, PITPNM3, CRIPT, EPB41L3, RGS22, BLOC1S4, CHD8, PRKRIP1, SHISA2, XPO5, HNRNPH1, FANCA, CDC37, KLHL14, ING5, MACO1, ZNF23, XRCC2, CHMP2A, CENPX,
ANK3, STARD4, SRSF1, FBXO32, STK17B, PLAG1, MTA3, MAGI2, IL15, STPG1, PUDP, CATSPERD, JPT2, ZDHHC11, AZIN1, PHB1, SLC39A7, ISOC2, TEX2, PRKD1, U2AF1L4, ATR, PIDD1, SSNA1, ALDOA,
SPEN, PHF3, TNK2, CEACAM1, SUPT5H, TRIM28, EGFL6, CDK8, KRCC1, OBSL1, MLLT3, FGFR1OP2, KATNIP, NAT9, OGA, TBC1D7, GAN, GOSR1, LEPR, ZNF77, EEF1AKMT1, ARRDC1, RANBP3, FAAP24, TM6SF2,
PCGF1, MPND, PKD2L2, GAPDH, UBE2Z, MYADM, NCOR1, RRP1, UBC, SEPTIN9, PRR11, CHD1, MCCC1, ZC3H8, CKS2, TYMS, ENSA, COP1, FIP1L1, ZNFX1, LRRC27, MOV10L1, NDUFAF8, ZNF576, SNRNP200,
AFF1, FUS, ACTN4, TOPAZ1, SDC4, CDC7, MPZL1, UQCR11, CCNL1, PIGU, ANKAR, GULP1, INPP5B, TMTC1, NCAPD3, FMO2, PPIA, PABIR1, FDFT1, NAIF1, TRIM37, STK32C, STAU2, PEX16, PAH,
EIF5A, CIT, CBX3, MCM7, H1-10, H4C1, RPL36, SETD5, WWC1, G3BP2, RBM12, RAB35, AMN1, RRM2, DLGAP4, SAXO6, EGR1, EIF4A1, SEC61G, SNRNP70, RSBN1, CFAP410, CLTC, ZMYM3, VPS26B,
EMC3, CIRBP, ALKBH7, AP4M1, ATF4, HDLBP, HSPE1, NDUFV3, GARRE1, ZNF19, UNG, WWP1, SRSF2, BMAL1, SRSF6, KCTD9, ASPA, HSD17B4, DDIT4, TMED4, GPI, SNAP47, CNTNAP1, TM4SF4, CEPT1,
PBX4, ELOF1, ABCA3, DUSP2, GARIN5A, CYP2U1, FUT8, NFATC2IP, CNOT3, CD3G, TSPAN19, SP2, SLC35F3, TMEM26, RASSF8, BNIP2, LZTS2, SPATA7, TRAF7, SLC39A11, DPYSL3, ARHGAP26, TPRG1, MYLK, SUN1,
SP1, PCNX3, LTN1, ZNRF1, SERP1, FADD, CYTH2, NUP93, PPAT, DNASE1, CLPTM1L, OR2G3, TELO2, SLC3A2, PGP, INPP5A, CSNK1A1, ZC3H6, ASDURF, RETREG2, POLR2J3, AGPAT1, KLRD1, MMP27, ZNF638,
DDX39A, LRP3, PCYT1A, RCC1, HINFP, IARS1, RBM12B, ZNF2, SUMF2, MGAT1, CCNT2, DYRK1B, LRRC36, EIF4G2, MT-ND4L, HDGFL2, PREB, NDUFA3, L3MBTL3, CYCS, ABLIM3, FGF11, CC2D1A, TUBD1, CLEC9A,
PRDX1, ARL16, PNPLA8, MCRS1, GNB1L, COL6A1, SMG9, SYS1-DBNDD2, H1-2, CRKL, RMDN1, ID2, PLEKHA8, DPH2, POLR2I, AKAP14, RPL7A, ING1, ASCC1, CRISPLD2, CACYBP, ZMYM4, CYLD, G3BP1, TRAV21,
TTLL5, CAST, UBXN1, HAP1, SCAPER, NUBP2, SAFB, PRELID3B, POLR3B, IP6K2, TMBIM6, EPC1, SLX4, VEGFA, H3-3A, COQ7, RERE, CHAC1, INTS2, GBP5, PIP4P1, HDHD3, RGS16, SMARCA4, CCT5,
CYP2J2, PAXBP1, RBAK-RBAKDN, SNX31, KRT85, ECE2, OSTF1, CANX, KDM4B, C1orf74, H2AC4, MMACHC, SPDL1, FARSB, AHI1, DNAJC18, SOD3, UQCRC1, SLK, EIF1, FTH1, HACL2, PPAN, RCL1, ZBED5,
TTBK2, MMS19, SDHA, TMEM250, RHOBTB2, ORC6, FOS, TTI1, RABGAP1L, BNIP3, UTP18, DHX36, XRCC5, ZBTB3, VASN, PITHD1, USP45, PPCS, ZNF652, WDPCP, BCL2L1, ACADM, CLEC16A, FBXL17, PHF12,
CPNE1, RORB, NEK5, DYNC2I1, DNAJB9, GNPAT, CDK2AP2, ADGRG2, EHD1, BLCAP, DCAF11, RBM14, TDP2, PEX14, MIER2, NRXN1, PDCD6IP, BUD23, RALGAPB, DIDO1, ARMH4, XPO6, GLRX5, DCAF8, COL6A5,
STK17A, NNAT, CDK19, FOSB, KDM8, FKBP14, TBC1D10B, PDGFB, LSR, PAICS, ATP5F1B, TMX1, RSPO2, CENPA, PLK2, DYM, PMEPA1, TRAJ39, MROH8, MYL5, TSPOAP1, ICA1, ZWINT, HPCAL1, ANAPC2,
GPR35, KDM4A, ALYREF, CEP250, ATPSCKMT, RPL30, MYCBP2, MSH2, NELFE, SRSF7, MYO1B, WBP1, YEATS4, FAM24B, POLG, CCR7, WDR43, SLC25A25, OR6A2, RERG, YTHDC1, GTF3C1, EEF1AKMT4, ACOT13, RPL13A,
NRL, AKT3, NBPF1, EMC9, CLUH, PITPNM2, PIP5K1A, VSIG4, WDR7, DTL, SRPRB, DLEU1, HSP90AB1, JPT1, TLE4, TNF, TBC1D23, RAD23B, POLR3E, HDX, ATG7, ANKRD26, PHPT1, SSR3, SLTM,
BICDL1, KIFC2, FAM174A, PGRMC2, SELENOT, IER5L, HYCC1, TEDC1, EEF1AKMT4-ECE2, ESRP1, ANAPC11, ANKFN1, POLG2, RNF10, NPRL3, CCNQ, OR10D3, TCF25, ZC2HC1A, COPZ1, DMAP1, TTPAL, RPLP0, POU2F1, ANO10,
H2AC6, WDR37, PARP4, EHMT1, VPS13A, DHX34, USP21, ASF1B, PIGN, HYLS1, SLCO1A2, MFSD11, SELL, NR4A1, KRTAP23-1, CXorf38, NACA2, ADIPOR2, PMF1, FBH1, CEP89, BAZ2B, MYL11, MYPOP, PSMA5,
OR5C1, SMU1, ITGA1, OFCC1, DDX11, LYRM4, HBS1L, PRPF39, USP48, DENND6A, NSUN3, FBXO5, ATP13A4, EZH1, CCNI, CABIN1, FAM117A, SNX16, MAF1, RHOA, SMC6, APC, GPR108, ASH1L, FAM178B,
H2BC9, INTS7, CLASP1, SLC75A1, MAF, ACTMAP, H2AZ2, CTTN, RSPH9, USF3, SHKBP1, ETS1, ZDHHC9, MIS18A, ANXA11, MRTFB, SPPL2B, SENP5, PRMT6, RBPJ, LIMK2, BTG1, C11orf91, ZSWIM3, CBLN4,
HSP90AA1, POM121, MCPH1, BOLA1, HOOK3, UGP2, ZNF747, CD69, RBBP8, ZC3H11A, BTAF1, USP34, LUC7L2, ADGRA3, RPLP1, LSM7, WDR6, PBX1, TSEN2, TDP1, ZNF8, CCNK, CCDC159, WDR1, IDI1,
DSN1, CENPBD1P, WAPL, TRMO, PRUNE2, MICALL1, FCRL6, ZNF594, CLIP4, KMT2D, NAP1L4, TMEM63B, ZNF510, KCNH7, H2BC17, STAT1, ALAS1, IFFO1, H2AC14, FAM133B, LRRC34, RNF38, PABPN1, NLGN1, SLC12A5,
RMND5B, CORO7, ARRDC3, OR10H5, FGD4, TDRKH, EEF1A1, KMT2C, TSPAN33, DOLPP1, RFPL2, HDAC2, SNX12, VPS35, PDCD5, TEX29, GARIN2, H2BC14, OAZ1, CEP20, TMEM160, AKAP8L, SPATA13, SIX5, FOXN1,
MDGA1, C11orf71, HSPA5, TRAJ6, THAP7, NTNG1, KCNIP4, PWWP2A, LOXL1, KRT8, POFUT2, CTHRC1, PDE10A, RAB18, DUSP4, UBAP1, PABPC5, CHMP7, INTS6, POLR1H, INTS5, ZNF614, TASOR, KARS1, HNRNPAB,
CDCA2, SLITRK3, SHARPIN, GALM, AMACR, HP1BP3, NPAS3, TNFSF8, TMSB15A, ELP6, KMT2A, ST3GAL3, UBE2B, RNF138, LMO3, ADARB1, DDX1, NFXL1, TTC17, TBC1D5, PNRC1, UPK3BL1, TYR, ALG5, BLVRA,
RTP2, ZSWIM4, TOMM40, H2BC11, XRCC3, RAB5B, PTBP2, PRMT2, DHCR7, RNF32, SAFB2, TXNRD2, RASSF7, CD83, SPON2, SNRPA, HEBP2, C5orf24, PNMA8A, C12orf57, HDAC4, TMEM53, ACTL6A, LONP1, TMSB15B,
COLQ, PATL1, MECOM, PAAF1, PROSER3, ARHGEF37, NUDT9, RABEP1, SETD3, SORL1, FA2H, CLCN2, BCCIP, PIPOX, NVL, ATP8B3, CNEP1R1, TMEM143, IRGQ, GSTO2, YJU2, VIPR1, MPV17L2, GSTO1, GFI1B,
ACP2, TEFM, WIPI2, SF3B1, HNRNPK, RNF43, SLC33A1, DNM2, VPS4A, TENT2, RSL1D1, RHCE, CHFR, LAT2, VAMP1, TPX2, PDRG1, TLNRD1, DICER1, EMC6, NSMAF, GRIP1, MRPL15, PPP1R7, RNF130,
PNP, TCERG1, BRD3, CBX5, GPAA1, USO1, SYNGR4, POLR2A, MMS22L, TOMM70, ZNF248, CCDC125, SAYSD1, CD47, OPA1, HEXIM1, JAG1, FGF22, SPAG17, EXOC8, COL4A5, FXR2, ASB15, PDK2, TMCO2,
PPP2R2C, ZNF141, ALKBH6, MRPL18, STRAP, CCNF, PRKACA, SYN2, BSN, MST1, PSTK, ELF2, DCUN1D4, GFUS, HSPE1-MOB4, ACP1, C22orf39, MORN1, KCTD7, ARL5A, PPL, TMEM69, RPL24, DDX5, MLLT10,
PHLDB1, SLC25A6, TMEM106B, SFTPC, MMADHC, AARS1, IL32, TBCCD1, MANF, SARS1, ZNF664, YY1AP1, MAP3K11, IWS1, PHTF2, PARD6B, CDK5RAP3, ANXA1, SEMA5B, H2AX, CC2D1B, CEP290, IL1RAPL2, PAPOLA, MINK1,
SNRNP25, ATP13A3, EIF2S1, ANGPTL5, MRNIP, YBX3, PTK2, TMEM63A, STIL, TOM1L2, INO80, DNAJB12, XRN1, TIGD6, TTL, ERO1B, SYT8, JUNB, PLEKHG5, NPY2R, H1-5, IQGAP2, ZNF428, PCTP, RPRD2,
ARID5A, TXNDC16, ZNF721, CNNM3, ABCF3, DZIP1L, H2BC5, ULK1, STK3, RAB4B, CCDC85C, MSL2, NXF1, ACAT2, PYCR2, ATP6V1D, MTDH, TRIM31, WDR62, ZNF526, HMMR, HEATR3, H2BC13, C21orf58, EIF5,
MSI2, ANP32A, CFAP144, CLIP1, CSKMT, TNRC6B, PPP6R3, CDC34, RBM7, SYPL1, SNX11, NEK2, CCDC12, FOXN3, RAD51B, MAP2, FRYL, TBC1D1, LSM5, RBAK, NDST3, DRC3, GEMIN6, USPL1, ANTKMT,
KRTAP2-4, GATAD2B, CDH1, SLC38A2, DBI, IGLON5, ROBO1, USP27X, HJV, BCL6, EMC10, PXMP4, ASXL2, UBE2C, TIA1, CPLX2, CCDC66, ARPC2, EXOSC8, PKM, PTMA, ANAPC7, GTF2A1, THOC3, E2F6,
TCF7L2, ARAP1, TXNIP, SLC38A12, SLC25A3, CNBP, HMGCR, AP2A1, GDF5, NARF, RBMX2, MOSMO, MAGI1, NUP107, SPRTN, SUGP2, ZFYVE21, DDIT3, CRTC1, SMARCA1, ITGAE, ID3, IST1, IL4I1, BRWD3,
CHCHD6, PPM1D, SIN3A, PPP6R1, WNT10B, KDM3A, SATB2, TLCD4, RBM42, H3C1, ABHD10, HASPIN, ZNF714, CCDC61, MBNL2, PASK, GTPBP6, MGA, WASF3, INTS13, IFRD1, ZNF436, SCUBE2, PPFIA2, NFKB2,
SPARCL1, RNF126, MYLIP, LDB2, TMPRSS7, BOP1, DPH6, ABHD17B, NKTR, PARK7, ADAMTS10, RNASE4, INAFM2, GPR137C, NUP50, DDX19B, PTTG1IP, NUCLEOLIN, CFAP54, ASNSD1, COQ8A, CSAG2, THAP8, KLHL36, YIF1A,
MTHFSD, RPLP2, AMZ2, DAP3, RACGAP1, ZNF76, TOB1, NUDCD2, FOCAD, RBM17, ATP5MG, OTUD4, UNKL, TNRC6A, SPAST, MRS2, ELF1, MRPS18B, DPYD, PARN, PDCL3, RSAD2, CELF2, MAN1B1, CPOX,
NBPF3, AP1G2, ZFP36L1, LARP1B, C9orf85, DPF2, DNAAF3, APBA2, TGFBR3, CEP44, NEDD4L, STX6, CDC26, PPP1R12A, WFDC11, PRDX3, NAPG, KHSRP, PCF11, TTI2, CEP95, OS9, MSH5, NAA16, TSC1,
BANK1, IGLV3-1, TDO2, MRPL14, MIA3, RFLNA, PPP1CB, TSN, RTL8A, CKLF, NT5C3A, SEL1L, WAS, CHCHD4, TCEANC, CAMTA1, ENPP5, NMRK1, ZMYND12, ECH1, MDS2, RC3H2, CRCT1, MAP2K7, ANKHD1-EIF4EBP3,
TGFBR2, PNPO, PUM2, SH3TC1, ARHGDIA, ATOX1, C4orf17, PPP2R5A, VAV3, HMGB1, ARID4A, EGLN2, TRIM8, THEM4, TCP1, MT-ND3, RPL10, CPT2, ZWILCH, ZNF687, GARIN3, LIMA1, C1QTNF4, ARRDC4, HNRNPUL1,
KANSL1, NOX4, BCL9, PPP1R10, MAML2, MRPL45, DIP2A, NELFCD, RABIF, MAU2, RPS6KA5, ZDHHC12, SEPTIN2, MICALL2, MGAT2, DR1, ZBTB41, POU2AF1, AP3M2, ZC3H14, POLD3, AKAP9, SOX5, WHAMM, ULK2,
MDH1B, EIF3E, CLK2, STIM2, ERGIC3, NRF1, PTP4A2, PABPC1L, FERRY3, PIMREG, DOHH, ZNF689, CNPPD1, PLEKHG2, ESCO2, PECAM1, RPL13, SCGB1A1, SMIM18, AKAP13, ADD1, CMPK2, PDIA4, ZNF574, P2RY14,
SPG7, SLC2A11, KLHDC3, CLP1, GTF3A, ZNF697, DRC10, BRME1, CAPN7, DEDD2, MEF2A, HOMEZ, TMEM141, SFTPD, TICRR, MTFMT, FSIP2, ERI3, FLYWCH1, TBC1D31, TBCA, EPHB3, POLR2J, ZNF787, TERF2IP,
EID1, DSP, LEMD3, CHMP1B, DNAJB4, UROS, RAD1, GEN1, FBXO17, POP4, HBG2, CD101, ACTB, RPL23, PLK4, SUSD6, MBTD1, TEX19, ATP5ME, RGMB, MLH3, MTMR4, LMNTD2, CCDC186, LRRC45,
GALR1, OSCAR, AVIL, EP400P1, SLC9C1, STAP2, IDO2, TRAFD1, IGSF8, CRTC3, ETV5, HNRNPH3, ATAD2, RPN2, KANSL2, SPTAN1, NUMB, NADSYN1, PITPNB, SYNPR, TTLL3, TK2, PRPF40A, HEMK2, MLST8,
CENPI, IL5, RER1, AZI2, DLG2, BTF3, NDUFA8, PIN1, NFASC, SHC4, EMID1, SGO2, CGGBP1, OR13A1, TRAF2, ZNF12, PAIP2B, EXOSC2, KRTAP9-6, ACOT8, SPTLC2, RPS12, CBX1, AP1G1, ATP6V0E2,
MAVS, CCAR2, MED4, AOAH, CKLF-CMTM1, KRTAP2-3, DYNLT2B, RTL10, RBM27, IVNS1ABP, MORN5, CCR2, TRHDE, RPS3A, IKZF1, GOLGA1, MORF4L1, PARD3B, METTL4, HNRNPC, CNOT1, CALM3, POMT1, PAXIP1, ALB,
PSMA3, ZNF143, FGF12, CBFB, KMT5C, C15orf40, MED10, RAP1B, PDCD2L, UBE3D, MAP4, EID2B, CYP24A1, ZNF627, PCLAF, SFPQ, MGRN1, RAP2B, CDIPT, ALG2, NPY5R, ANP32E, SPC24, ZNF575, HES1,
IMMT, C2orf42, MRPL42, PWP1, TFB1M, C11orf98, TPM3, SCO2, KATNB1, PROSER1, BAP18, NDEL1, RBMX, TBL1XR1, TSPYL2, PFKFB3, ASCC3, PHF14, SLC44A1, EVI5L, CCDC92, CENPU, ADORA2A, AGFG2, PRKCB,
NFE2L1, ERCC2, YWHAQ, DNAH14, GET1, MYNN, TMEM230, DTYMK, FBXO31, SORBS3, SSBP2, NUP58, RPS17, TMPRSS4, ADGRV1, KMT2E, PPME1, NECAB2, BAAT, TESK2, TAX1BP3, LRCH4, TMEM164, KCTD13, MT-ND4,
PIGF, P4HB, RFX2, UBE2T, CALM1, RRBP1, TTC39C, MAP3K13, KMT5B, ISCU, MEA1, ATP1B2, LAMTOR4, ABHD5, IMPA1, TCF4, POLH, CDKAL1, VCP, FAM222B, ZNF555, ARMC7, ZBTB20, RMI1, PCNX1,
MESD, ZNF175, GLO1, HBP1, GABPB1, ZBTB17, ARMH1, CKS1B, MRPL58, SKA2, MAP1LC3B, OCLN, LRIG1, H2BC18, PJA1, GDE1, EPB41L5, HNRNPL, HINT1, RAB10, ZNF217, KCNC2, SPATA1, PIEZO1, OSBP,
UHRF1, KBTBD7, ZNF320, INO80C, BRD2, FAR1, TZMP1, LAMA4, PCIF1, ME2, NUDT12, H1-3, CCDC127, TSLIG3A, FGD3, RNF123, KPNB1, LUZP6, SPRYD3, CYB561, SPOCK2, PACSIN2, PATL2, SPECC1L, TCF19,
PTPN2, FLOT1, WDR4, CNOT4, ARPC1B, MXD1, CACNA1H, ANKRD28, RFX1, IPO13, NIPAL3, NPM1, ZBP1, POU6F2, SRSF3, SOCS2, C1orf35, VDAC3, SYS1, WDR74, UBALD2, PIK3CD, SIAH1, LPP, CDR2,
AP3B1, MBD6, CRYBB2, MTCH2, MCL1, SHC1, FAM220A, PGM3, SP5, HEY2, UBE2M, SRRM2, PHC2, THADA, MAPK9, PKD2, ERCC6, DOCK7, TP53I3, ANKRD17, TMED3, MROH1, LRRK2, MAP3K3, H2AC20,
UBE2E3, SMIM14, POLR3K, EGF, KIAA1191, MTUS1, OTULIN, PARP1, RIPK2, SPAG5, RUMY1, CUL9, RHOB, TAF15, ZCCHC8, PRPF4, RNF213, ZBTB4, TMX4, TBCB, FMC1, GOLM2, TNFRSF18, DDX59, RCBTB2,
WDR13, RNF19B, CHCHD7, VBP1, KHDRBS1, TPRA1, TYK2, DDX19A, CIC, PCLO, ADAM32, NOB1, RPL36AL, CELF1, MBTPS1, GLUL, HRAS, MYO1A, MBD5, NIPBL, POLDIP3, HMGN5, ATXN7L3, CLASP2, HSF1,
HSP90B1, FAM219B, COL10A1, HIPK3, OLA1, HERC1, SHISAL2A, EPS15L1, ADGRF3, ATOSA, CCDC93, DYNAP, KLRG1, GLRB, COX6A1, LRRC14, TOPORS, ARSB, MYL12B, CCNH, ZNF519, PSENEN, DCSTAMP, KIAA0319L, SNED1,
ABCA7, STATH, PARS2, PALB2, ASPH, DDA1, TUBB, METAP2, PRKAR2B, JMJD4, DUSP8, ZMYM2, JDP2, POLA2, SUCO, LAX1, SSH1, SAR1A, RPS29, SAMHD1, TANK, SH3YL1, NR2F2, DNAJA3, ALOXE3,
COMMD2, IRF2BP2, TOP2A, FAM156A, KIF26B, CAPZA1, FBXL20, RBM15, NUP214, EFCAB5, COPS4, HSPD1, HEMK1, UBTD1, TROAP, DTX3, IL23A, SRRM5, CLYBL, BAIAP2, TCTA, PYCARD, AP2S1, MCHR1, GZF1,
TRAJ22, GATD3B, RXRB, SDHB, FAM9B, YES1, RPL4, ANXA9, NCDN, GPR85, CYP26A1, TPCN1, AKIRIN2, MAP3K5, LIPT2, B2M, RTF2

Transcription factor: PRKCQ (protein kinase C theta)
